Organism: Caenorhabditis elegans
Source: Gene Ontology annotations
Aspect: biological process
Evidence codes: IGI genetic interaction; IMP mutant phenotype

Genes annotated directly (7):
- age-1 (Phosphatidylinositol 3-kinase age-1): involved in, IGI with tom-1 PMID:24013594; IGI with bli-4 PMID:24013594; IMP PMID:24013594
- bli-4 (Endoprotease bli-4): involved in, IGI with age-1, daf-2 PMID:24013594; IMP PMID:24013594
- daf-2 (Insulin-like receptor subunit beta;Protein kinase domain-containing protein;receptor protein-tyrosine kinase): involved in, IGI with tom-1 PMID:24013594; IGI with bli-4 PMID:24013594; IMP PMID:24013594
- ins-6 (putative insulin-like peptide beta-type 5): involved in, IGI with tom-1 PMID:24013594; IMP PMID:24013594
- osm-6 (Intraflagellar transport protein 52 C-terminal domain-containing protein): involved in, IMP PMID:24013594
- tom-1 (Lethal giant larvae homologue 2 domain-containing protein;V-SNARE coiled-coil homology domain-containing protein): involved in, IGI with ins-6, age-1, daf-2 PMID:24013594; IMP PMID:24013594
- unc-31 (Calcium-dependent secretion activator): involved in, IMP PMID:24013594

GO term: cellular response to salt
Any process that results in a change in state or activity of a cell (in terms of movement, secretion, enzyme production, gene expression, etc.) as a result of a salt stimulus.
Identifier: GO:1902075
Parent terms: is a cellular response to chemical stimulus; is a response to salt
